Organism: Mus musculus
Source: miEAA, GO Annotations indirect mature

microRNAs (7):
mmu-miR-215-5p mmu-miR-7b-5p mmu-miR-1902 mmu-miR-192-5p mmu-miR-362-5p mmu-miR-340-5p mmu-miR-1839-3p

microRNA set: postsynaptic specialization organization (GO:0099084)
